Abnormal circulating apolipoprotein concentration
Homo sapiens, Human Phenotype Ontology gene annotations

Any deviation from the normal concentration of apolipoprotein in the blood circulation.

Identifier: HP:0025201
Synonyms: Abnormal apolipoprotein level
Parent terms: is a Abnormal circulating protein concentration
Child terms with annotated genes: Decreased circulating apolipoprotein concentration (5); Elevated circulating apolipoprotein concentration (2)

Genes with this phenotype in their diseases (4):
- ATP6V1A (ATPase H+ transporting V1 subunit A): Autosomal recessive cutis laxa type 2, classic type (ORPHA:357074, frequent)
- MTTP (microsomal triglyceride transfer protein): Abetalipoproteinemia (ORPHA:14, very frequent)
- ATP6V0A2 (ATPase H+ transporting V0 subunit a2): Autosomal recessive cutis laxa type 2, classic type (ORPHA:357074, frequent)
- ATP6V1E1 (ATPase H+ transporting V1 subunit E1): Autosomal recessive cutis laxa type 2, classic type (ORPHA:357074, frequent)

Further genes annotated to more specific terms (6):
- ABCA1 (ATP binding cassette subfamily A member 1)
- APOA1 (apolipoprotein A1)
- APOA2 (apolipoprotein A2)
- APOC2 (apolipoprotein C2)
- CCT5 (chaperonin containing TCP1 subunit 5)
- LPL (lipoprotein lipase)
